PD128289
Homo sapiens, Probes & Drugs

Targets (6):
- KDM2A (lysine demethylase 2A): biochemical pActivity 5.62
- KDM3A (lysine demethylase 3A): biochemical pActivity 5.21
- KDM4A (lysine demethylase 4A): biochemical pActivity 7.1
- KDM4B (lysine demethylase 4B): cellular pActivity 7.77
- KDM5B (lysine demethylase 5B): biochemical pActivity 7.85
- KDM5C (lysine demethylase 5C): biochemical pActivity 7.29
